Organism: Homo sapiens
Source: Harmonizome dataset TISSUES Text-mining Tissue Protein Expression Evidence Scores
Set type: tissue
Association: protein-tissue associations from automated text-mining of biomedical literature
Measurement: association by text-mining

Genes (245):
MYCL, POLD3, PCSK9, DUS2, GRP, TUSC1, TCTA, GORASP1, HPCAL4, ABCC3, TOP1, RBM6, MYC, TUBG2, SHISA2, PPIE, LCMT1, ABCC1, MTMR11, ABCB1, MAD1L1, CDR2L, TOP2B, TXNL1, ACKR5,
PCBP4, GPX6, GPX8, MCRIP2, MRGPRX2, MAPKAPK3, NMB, RBM5, TRPC7, SLC44A1, YWHAE, MIR98, MIR197, BCL2, CTDSPL, BCL2L1, AKR1B1, TOP2A, SIGLEC10, RNASE3, PBRM1, GPX7, U2AF2, CASP3, HPGDS,
SSTR2, REST, GGT6, GGTLC1, TAP2, TUBG1, GGT5, GGT7, MET, DLAT, EGFR, BAX, CHGA, POMC, ABCA2, IL15, SEMA4A, MIR93, ABCC4, ANXA2, SLC36A1, NKX2-1, JUN, FUT5, HOPX,
SLC4A2, PLAU, OCA2, ABCE1, PTPRG, ENO2, HEYL, CD24, ATP2C1, IGF1, CALCB, ENO1, GSTA1, MYCN, TP53, MIR100, NPS, FUT6, COX8A, SST, HSP90AA1, DCK, TYMS, OPRM1, ANKK1,
XCR1, DPYD, SYP, CXCL8, BRS3, ABCF1, BMP8B, STYK1, ING1, GSTP1, MCL1, PNMA1, JUND, KNG1, MANF, UMPS, ZNF16, DYNLRB1, GSTA3, GSTA4, GSTA2, GSTM3, CHD7, AMER1, PARP1,
BMX, PAX5, RB1, ABHD14A, GPBAR1, HOXA5, TIMELESS, TMSB10, SLC7A5, IGF1R, CCKBR, CXCR1, MAP3K20, GLRB, CBL, MTA1, DHRS9, FADD, HNRNPA2B1, FES, GALR2, HOXA1, SMARCB1, MX2, KLK8,
LGALS7, LMAN1, FPGS, SNRNP70, GAB2, WWOX, NTS, GAL, RNASEH2A, TUBA1A, TRADD, PCSK7, TRAF3, KRT19, KRT4, TNF, ANXA5, TGFB1, GPX2, FUT3, TAT, FOXP1, RPSA, IFNA1, BCL2L11,
GJA1, KLF5, IGF2, TMPRSS2, GRPR, CBS, PRDX5, SEBOX, CRKL, MRPS7, SOCS2, INSR, NBPF10, HCK, CXCL5, ITGA3, IL3, GSR, GHSR, HMOX2, TYRO3, MAPK8, AKT1, PAX2, SLC18A3,
PXN, IGHV3-30, CORT, PDGFRB, TFRC, SELP, AR, SELE, CHAT, RET, CDKN1B, GHRL, FLT3, TF, LCK, KDR, TRPC5, ITGA4, CHRNA4, RPS6KB1, HDAC9, TOP3A, PRKD1, CILK1, HEY1,
KAT2B, STAT2, GPX3, SLC10A2, HNMT, ETV4, NLE1, GSS, PROX1, DNTT, SPHK1, FUT4, ERCC1, RELB, DNASE1, RNASE1, TSPO, SRC, GNAQ, VEGFA

Gene list: small cell lung cancer cell line
